Organism: Homo sapiens
Source: Harmonizome dataset GO Biological Process Annotations
Set type: biological process
Association: gene-biological process associations from curated gene annotations
Measurement: association by literature curation

Genes (20):
CYFIP1, CORO1B, SCIN, BRK1, VIL1, NCKAP1, ARFIP1, GSN, ARF1, PICK1, ABI2, CORO1A, ARFIP2, WHAMM, WASL, AP1AR, WASF1, GMFG, WAS, GMFB

Set: regulation of actin nucleation
Any process that modulates the frequency, rate or extent of actin nucleation, the initial step in the formation of an actin filament in which actin monomers combine to form a new filament. (Gene Ontology, GO_0051125)
Link: http://amigo.geneontology.org/amigo/term/GO:0051125
